Cell type: Neural cells, Skin
Species: Homo sapiens
Database: singleCellBase
Subtypes: Neurons; Neuronal cells; Gabaergic neurons
Papers: Single-cell transcriptome analysis of Human skin identifies novel fibroblast subpopulation and enrichment of immune subsets in atopic dermatitis | A single-cell atlas of the Human substantia nigra reveals cell-specific pathways associated with neurological disorders
Tissue: Skin

Markers, PMID 32035984 (1):
- NRXN1 (neurexin 1)

Markers, PMID 32826893 (2):
- SLC6A3 (solute carrier family 6 member 3)
- TH (tyrosine hydroxylase)

Markers, PMID 32826893 (4):
GAD2 GAD1 GABRA1 GABRB2
